GO term: DNA replication
Species: Saccharomyces cerevisiae S288C
Database: Gene Ontology annotations
Description: The cellular metabolic process in which a cell duplicates one or more molecules of DNA. DNA replication begins when specific sequences, known as origins of replication, are recognized and bound by the origin recognition complex, and ends when the original DNA molecule has been completely duplicated and the copies topologically separated. The unit of replication usually corresponds to the genome of the cell, an organelle, or a virus. The template for replication can either be an existing DNA molecule or RNA.
Identifier: GO:0006260
Parent terms: is a DNA metabolic process
Child terms with annotated genes: DNA-templated DNA replication (112); DNA damage tolerance (36); DNA replication, removal of RNA primer (6); DNA synthesis involved in DNA replication (21)
Aspect: biological process
Evidence codes: IBA biological aspect of ancestor; IDA direct assay; IEA electronic annotation; IGI genetic interaction; IMP mutant phenotype; NAS non-traceable author statement

Genes annotated directly (38):
- SLD3 (Sld3p): involved in, IMP PMID:11296242
- CAC2 (Cac2p): involved in, NAS PMID:30239791
- RLF2 (Rlf2p): involved in, NAS PMID:30239791
- MCM6 (MCM DNA helicase complex subunit MCM6): involved in, IDA PMID:13679365; IDA PMID:15723534; IDA PMID:25313033; IEA
- MRC1 (chromatin-modulating protein MRC1): involved in, IMP PMID:16137625
- ELG1 (Elg1p): involved in, IMP PMID:23499004
- POL1 (DNA-directed DNA polymerase alpha catalytic subunit POL1): involved in, IMP PMID:2651896; IEA
- MCM5 (MCM DNA helicase complex subunit MCM5): involved in, IDA PMID:25313033; IEA
- HUR1 (Hur1p): involved in, IMP PMID:12615994
- MCM7 (DNA replication licensing factor MCM7): involved in, IDA PMID:13679365; IDA PMID:15723534; IDA PMID:25313033; IEA
- RAD27 (multifunctional nuclease RAD27): involved in, IBA
- RFA2 (Rfa2p): involved in, IDA PMID:1522601; IDA PMID:2554144; IMP PMID:9093844; IEA; 1 more
- POL3 (DNA-directed DNA polymerase delta POL3): involved in, IMP PMID:1678279
- SLD5 (DNA replication protein SLD5): involved in, NAS PMID:24628792; IDA PMID:25313033
- PSF3 (DNA replication protein PSF3): involved in, NAS PMID:24628792; IDA PMID:25313033; IEA
- RIM1 (Rim1p): involved in, IEA; IBA
- MCM4 (MCM DNA helicase complex subunit MCM4): involved in, IDA PMID:13679365; IDA PMID:15723534; IDA PMID:25313033; IEA
- ECO1 (Eco1p): involved in, IMP PMID:9990856
- MSI1 (Msi1p): involved in, NAS PMID:30239791
- CCR4 (CCR4-NOT core exoribonuclease subunit CCR4): involved in, IGI with PRI1 PMID:17158920; IGI with RAD27 PMID:17158920; IGI with POL32 PMID:17158920; IGI with ELG1 PMID:17158920
- PSF2 (DNA replication protein PSF2): involved in, NAS PMID:24628792; IDA PMID:25313033; IEA
- HFM1 (DNA helicase): involved in, IDA PMID:12039965
- PSF1 (DNA replication protein PSF1): involved in, NAS PMID:24628792; IDA PMID:25313033; IEA
- TOP1 (DNA topoisomerase 1): involved in, IBA
- PRI1 (DNA primase subunit PRI1): involved in, IMP PMID:2023935
- YEN1 (crossover junction endodeoxyribonuclease): involved in, IBA
- MCM2 (MCM DNA helicase complex subunit MCM2): involved in, IDA PMID:25313033; IEA
- SGS1 (ATP-dependent DNA helicase SGS1): involved in, IDA PMID:10366502; IEA; IBA
- RRM3 (DNA helicase): involved in, IMP PMID:10693764; IEA
- MEC1 (protein kinase MEC1): involved in, IMP PMID:10511542
- PRI2 (DNA primase subunit PRI2): involved in, IMP PMID:2023935
- PIF1 (DNA helicase PIF1): involved in, IDA PMID:31744872
- MCM3 (MCM DNA helicase complex subunit MCM3): involved in, IDA PMID:25313033; IEA
- RFA3 (Rfa3p): involved in, IDA PMID:1522601; IDA PMID:2554144; IMP PMID:9093844; IEA
- TOF1 (Tof1p): involved in, IMP PMID:16137625
- RFA1 (replication factor A subunit protein RFA1): involved in, IDA PMID:1522601; IDA PMID:2554144; IMP PMID:7969128; IEA; 1 more
- SLX4 (Slx4p): involved in, IMP PMID:12228808; IEA
- CDC45 (DNA replication initiation factor CDC45): involved in, IDA PMID:25313033

Genes annotated directly: involved in, IEA (19):
POL2, ORC2, ORC4, RFC2, MCM10, MIP1, RFC4, POL31, MGS1, ORC3, ORC6, ORC5, POL12, SLD2, RFC5, RNH201, DPB2, RFC3, RFC1

Complexes and other annotated entities (4):
- Chromatin assembly factor 1 complex: involved in, NAS PMID:30239791
- CMG helicase complex: involved in, IDA PMID:25313033
- GINS complex: involved in, NAS PMID:24628792
- Replication protein A complex: involved in, IDA PMID:1522601

Further genes annotated to more specific terms (94):
RAD30, CLF1, HCS1, CHL1, IRC5, UBC13, IPI3, HRQ1, HTB1, DBF4, RAD52, MPH1, ABF1, RIX1, CDC9, MMS1, RAD18, CTF3, SIR3, RAD6, REV3, RAD57, CLB5, MHF2, RPO41,
SLX1, RAD55, FOB1, MHF1, OGG1, DNA2, NPL4, SNF2, NSE1, YTA7, DIA2, MMS4, DPB3, RNH1, POB3, MSH2, PAN3, RIM4, REV7, CDC7, CTF4, SHU1, REV1, SPT16, DLS1,
MMS2, CSM2, RTT101, ADK1, SUV3, RAD51, MUM2, DUN1, SEN1, TAH11, CDC48, DOT1, WSS1, NOC3, LGE1, CSM3, CHK1, POL32, RIF1, PPS1, ORC1, DPB4, MSH6, RPO21, MMS22,
SHU2, POL30, RAD5, UFD1, CDC6, DPB11, MSH3, IPI1, IME4, CTF18, CLB6, PSY3, TOP2, RAD53, GLC7, SWI1, PAN2, UBP10, BMH2
